Organism: Homo sapiens
Source: DisGeNET, curated associations
Class: Neoplastic Process

Associated genes (11):
- ERBB2 (erb-b2 receptor tyrosine kinase 2): score 0.40; CTD; 1 papers
- KRAS (KRas proto-oncogene, GTPase): score 0.40; CTD; 1 papers
- TP53 (tumor protein p53): score 0.40; CTD; 2 papers
- EGFR (epidermal growth factor receptor): score 0.36; CTD; 1 papers
- BCL2 (BCL2 apoptosis regulator): score 0.34; CTD; 1 papers
- KEAP1 (kelch like ECH associated protein 1): score 0.33; CTD; 1 papers
- CCKAR (cholecystokinin A receptor): score 0.32; CTD; 1 papers
- ERBB3 (erb-b2 receptor tyrosine kinase 3): score 0.32; CTD; 1 papers
- ERBB4 (erb-b2 receptor tyrosine kinase 4): score 0.30; CTD; 1 papers
- UCHL1 (ubiquitin C-terminal hydrolase L1): score 0.30; CTD; 1 papers
- CCAT1 (colon cancer associated transcript 1): score 0.30; CTD; 1 papers

Disease: Malignant neoplasm of gallbladder
UMLS: C0153452
